Compound: URAT1 inhibitor 7
Species: Homo sapiens
Database: Probes & Drugs

Targets (9):
- SLC22A11 (solute carrier family 22 member 11): biochemical pActivity 4.85
- KCNH2 (potassium voltage-gated channel subfamily H member 2): biochemical pActivity 4.17
- SLC22A12 (solute carrier family 22 member 12): biochemical pActivity 7.89; cellular pActivity 7.92
- CYP2C8 (cytochrome P450 family 2 subfamily C member 8): biochemical pActivity 4.92
- CYP2C9 (cytochrome P450 family 2 subfamily C member 9): biochemical pActivity 5.38
- SLC22A8 (solute carrier family 22 member 8): biochemical pActivity 6.14
- CYP3A4 (cytochrome P450 family 3 subfamily A member 4): biochemical pActivity 4.76
- SLC22A6 (solute carrier family 22 member 6): biochemical pActivity 4.85
- CYP2C19 (cytochrome P450 family 2 subfamily C member 19): biochemical pActivity 4.76
